Organism: Homo sapiens
Source: miEAA, miRWalk Organs mature

microRNAs (7):
hsa-miR-140-5p, hsa-miR-146a-5p, hsa-miR-155-5p, hsa-miR-16-5p, hsa-miR-328-3p, hsa-miR-328-5p, hsa-miR-409-3p

microRNA set: Veins
